Organism: Homo sapiens
Source: DisGeNET, all sources
Class: Finding

Score 0.3 or more (6):
ATP7A, GDNF, PITX3, ALDH5A1, SGPL1, CNDP1

Score 0.1 to 0.3 (2):
- TP73 (tumor protein p73)
- ACAT1 (acetyl-CoA acetyltransferase 1)

Disease: Neurologic Deficits
UMLS: C0521654
